# Congenital ichthyosiform erythroderma

Organism: Homo sapiens
Source: Human Phenotype Ontology gene annotations

An ichthyosiform abnormality of the skin with congenital onset.

Genes with this phenotype in their diseases (13):
- GJB6 (gap junction protein beta 6): KID syndrome (ORPHA:477, frequent)
- NSDHL (NAD(P) dependent 3-beta-hydroxysteroid dehydrogenase NSDHL): CHILD syndrome (OMIM:308050, obligate); CHILD syndrome (ORPHA:139, frequent)
- GJB2 (gap junction protein beta 2): KID syndrome (ORPHA:477, frequent)
- ST14 (ST14 transmembrane serine protease matriptase): autosomal recessive congenital ichthyosis 11 (OMIM:602400, 1/1)
- SPINK5 (serine peptidase inhibitor Kazal type 5): Netherton syndrome (OMIM:256500, 2/2)
- KLK11 (kallikrein related peptidase 11): ichthyosis with erythrokeratoderma (OMIM:620507, 1/1)
- TGM1 (transglutaminase 1): autosomal recessive congenital ichthyosis 1 (OMIM:242300, 7/17)
- ABCA12 (ATP binding cassette subfamily A member 12): autosomal recessive congenital ichthyosis 4B (OMIM:242500, 12/12); Harlequin ichthyosis (ORPHA:457, very frequent)
- ALOXE3 (arachidonate epidermal lipoxygenase 3): autosomal recessive congenital ichthyosis 2 (OMIM:242100)
- EBP (EBP cholestenol delta-isomerase): X-linked chondrodysplasia punctata 2 (OMIM:302960)
- ALOX12B (arachidonate 12-lipoxygenase, 12R type): autosomal recessive congenital ichthyosis 2 (OMIM:242100)
- STS (steroid sulfatase): recessive X-linked ichthyosis (OMIM:308100)
- GTF2H5 (general transcription factor IIH subunit 5): trichothiodystrophy 3, photosensitive (OMIM:616395, 1/1)

Further genes annotated to more specific terms (19):
- ABHD5 (abhydrolase domain containing 5, lysophosphatidic acid acyltransferase)
- ASPRV1 (aspartic peptidase retroviral like 1)
- CERS3 (ceramide synthase 3)
- CYP4F22 (cytochrome P450 family 4 subfamily F member 22)
- DBR1 (debranching RNA lariats 1)
- ELOVL4 (ELOVL fatty acid elongase 4)
- ERCC2 (ERCC excision repair 2, TFIIH core complex helicase subunit)
- ERCC3 (ERCC excision repair 3, TFIIH core complex helicase subunit)
- GBA1 (glucosylceramidase beta 1)
- KDSR (3-ketodihydrosphingosine reductase)
- KRT1 (keratin 1)
- KRT10 (keratin 10)
- KRT2 (keratin 2)
- LORICRIN (loricrin cornified envelope precursor protein)
- NIPAL4 (NIPA like domain containing 4)
- PNPLA1 (patatin like domain 1, omega-hydroxyceramide transacylase)
- POMP (proteasome maturation protein)
- SULT2B1 (sulfotransferase family 2B member 1)
- TARS1 (threonyl-tRNA synthetase 1)

Identifier: HP:0007431
Synonyms: Congenital ichthyosis; Ichthyosis, congenital
Parent terms: is a Ichthyosis
Child terms with annotated genes: Congenital bullous ichthyosiform erythroderma (3); Congenital nonbullous ichthyosiform erythroderma (24)
